Regulon: WRKY15 binding targets (part 2 of 3)
Species: Arabidopsis thaliana
Database: Plant Cistrome DAP-seq (O'Malley et al. 2016)
Family: WRKY
Product: WRKY DNA-binding protein 15
GEO sample: GSM1925686
Assay: DAP-seq on native, methylated leaf genomic DNA
Peaks: 22672
Target rule: peak summit from 1,000 bp upstream to 200 bp downstream of the gene start

Genes with a peak near their start, continued:
AT3G06600, AT3G06630, AT3G06665, AT3G06680, AT3G06750, AT3G06780, AT3G06830, AT3G06870, AT3G06880, AT3G06890, AT3G06895, AT3G06920, AT3G07000, AT3G07030, AT3G07080, AT3G07190, AT3G07195, AT3G07200, AT3G07300, AT3G07500, AT3G07510, AT3G07540, AT3G07570, AT3G07580, AT3G07590,
AT3G07600, AT3G07640, AT3G07690, AT3G07760, AT3G07910, AT3G07930, AT3G08505, AT3G08600, AT3G08610, AT3G08620, AT3G08762, AT3G08870, AT3G08880, AT3G08910, AT3G08920, AT3G08980, AT3G09010, AT3G09020, AT3G09030, AT3G09040, AT3G09050, AT3G09060, AT3G09330, AT3G09340, AT3G09410,
AT3G09430, AT3G09450, AT3G09470, AT3G09480, AT3G09490, AT3G09505, AT3G09510, AT3G09570, AT3G09580, AT3G09585, AT3G09590, AT3G09750, AT3G09800, AT3G09830, AT3G09890, AT3G09925, AT3G09930, AT3G09960, AT3G10020, AT3G10195, AT3G10200, AT3G10250, AT3G10260, AT3G10290, AT3G10300,
AT3G10310, AT3G10330, AT3G10350, AT3G10415, AT3G10430, AT3G10580, AT3G10590, AT3G10610, AT3G10720, AT3G10760, AT3G10770, AT3G10780, AT3G10790, AT3G10880, AT3G11180, AT3G11320, AT3G11385, AT3G11395, AT3G11402, AT3G11405, AT3G11420, AT3G11640, AT3G11680, AT3G11745, AT3G11825,
AT3G11850, AT3G12030, AT3G12040, AT3G12100, AT3G12150, AT3G12410, AT3G12502, AT3G12540, AT3G12545, AT3G12650, AT3G12710, AT3G12850, AT3G12860, AT3G12900, AT3G12910, AT3G12950, AT3G12955, AT3G12965, AT3G12977, AT3G13000, AT3G13030, AT3G13061, AT3G13062, AT3G13175, AT3G13226,
AT3G13240, AT3G13310, AT3G13335, AT3G13432, AT3G13437, AT3G13440, AT3G13500, AT3G13525, AT3G13560, AT3G13594, AT3G13610, AT3G13650, AT3G13662, AT3G13677, AT3G13770, AT3G13800, AT3G13820, AT3G13845, AT3G13880, AT3G13950, AT3G13990, AT3G14030, AT3G14060, AT3G14140, AT3G14160,
AT3G14390, AT3G14470, AT3G14490, AT3G14520, AT3G14595, AT3G14740, AT3G14840, AT3G14880, AT3G15120, AT3G15130, AT3G15200, AT3G15220, AT3G15240, AT3G15250, AT3G15251, AT3G15357, AT3G15420, AT3G15430, AT3G15480, AT3G15518, AT3G15534, AT3G15548, AT3G15550, AT3G15604, AT3G15630,
AT3G15710, AT3G15760, AT3G15930, AT3G15960, AT3G16117, AT3G16120, AT3G16175, AT3G16180, AT3G16230, AT3G16300, AT3G16552, AT3G16560, AT3G16565, AT3G16700, AT3G16712, AT3G16895, AT3G16900, AT3G16940, AT3G16970, AT3G17070, AT3G17080, AT3G17140, AT3G17150, AT3G17152, AT3G17225,
AT3G17410, AT3G17460, AT3G17490, AT3G17500, AT3G17530, AT3G17710, AT3G17770, AT3G17780, AT3G17850, AT3G17920, AT3G18120, AT3G18170, AT3G18250, AT3G18282, AT3G18350, AT3G18360, AT3G18362, AT3G18450, AT3G18460, AT3G18560, AT3G18580, AT3G18620, AT3G18640, AT3G18790, AT3G18930,
AT3G18950, AT3G19010, AT3G19120, AT3G19300, AT3G19310, AT3G19320, AT3G19330, AT3G19360, AT3G19370, AT3G19430, AT3G19610, AT3G19615, AT3G19630, AT3G19660, AT3G19663, AT3G19690, AT3G19780, AT3G19790, AT3G19800, AT3G19940, AT3G20160, AT3G20260, AT3G20270, AT3G20360, AT3G20380,
AT3G20430, AT3G20460, AT3G20530, AT3G20640, AT3G20730, AT3G20760, AT3G20820, AT3G20850, AT3G21080, AT3G21100, AT3G21130, AT3G21338, AT3G21340, AT3G21351, AT3G21352, AT3G21460, AT3G21620, AT3G21650, AT3G21781, AT3G21940, AT3G21960, AT3G21970, AT3G21980, AT3G22020, AT3G22030,
AT3G22050, AT3G22053, AT3G22060, AT3G22160, AT3G22180, AT3G22250, AT3G22270, AT3G22275, AT3G22290, AT3G22350, AT3G22410, AT3G22430, AT3G22510, AT3G22520, AT3G22690, AT3G22800, AT3G22845, AT3G22850, AT3G22910, AT3G23145, AT3G23160, AT3G23171, AT3G23175, AT3G23190, AT3G23260,
AT3G23300, AT3G23320, AT3G23390, AT3G23660, AT3G23690, AT3G23870, AT3G24030, AT3G24068, AT3G24070, AT3G24190, AT3G24332, AT3G24450, AT3G24506, AT3G24508, AT3G24510, AT3G24518, AT3G24530, AT3G24570, AT3G24610, AT3G24830, AT3G24840, AT3G24929, AT3G25200, AT3G25400, AT3G25510,
AT3G25600, AT3G25610, AT3G25670, AT3G25715, AT3G25950, AT3G25960, AT3G25990, AT3G26010, AT3G26020, AT3G26235, AT3G26340, AT3G26370, AT3G26440, AT3G26539, AT3G26910, AT3G26930, AT3G26934, AT3G26950, AT3G27090, AT3G27110, AT3G27120, AT3G27150, AT3G27325, AT3G27400, AT3G27416,
AT3G27420, AT3G27480, AT3G27520, AT3G27845, AT3G27870, AT3G27910, AT3G27930, AT3G27950, AT3G27990, AT3G28193, AT3G28330, AT3G28450, AT3G28480, AT3G28490, AT3G28510, AT3G28550, AT3G28570, AT3G28580, AT3G28590, AT3G28630, AT3G28650, AT3G28670, AT3G28700, AT3G28810, AT3G28830,
AT3G28940, AT3G28960, AT3G29000, AT3G29010, AT3G29033, AT3G29034, AT3G29075, AT3G29152, AT3G29305, AT3G29310, AT3G29430, AT3G29431, AT3G29580, AT3G29680, AT3G29785, AT3G29970, AT3G30345, AT3G30390, AT3G31051, AT3G32047, AT3G32896, AT3G32905, AT3G33187, AT3G42180, AT3G42550,
AT3G42970, AT3G43240, AT3G43250, AT3G43402, AT3G43420, AT3G43432, AT3G43550, AT3G43670, AT3G43890, AT3G43960, AT3G43970, AT3G44060, AT3G44180, AT3G44230, AT3G44280, AT3G44326, AT3G44400, AT3G44700, AT3G44710, AT3G44718, AT3G44785, AT3G44805, AT3G44810, AT3G44830, AT3G44970,
AT3G44980, AT3G45040, AT3G45050, AT3G45070, AT3G45080, AT3G45160, AT3G45180, AT3G45310, AT3G45330, AT3G45390, AT3G45410, AT3G45420, AT3G45440, AT3G45530, AT3G45638, AT3G45660, AT3G45670, AT3G45690, AT3G45710, AT3G45850, AT3G45851, AT3G45965, AT3G45990, AT3G46110, AT3G46170,
AT3G46190, AT3G46280, AT3G46310, AT3G46340, AT3G46360, AT3G46370, AT3G46480, AT3G46540, AT3G46600, AT3G46616, AT3G46680, AT3G46690, AT3G46710, AT3G46730, AT3G46760, AT3G46850, AT3G46920, AT3G46930, AT3G46990, AT3G47000, AT3G47020, AT3G47050, AT3G47090, AT3G47100, AT3G47110,
AT3G47150, AT3G47160, AT3G47370, AT3G47380, AT3G47543, AT3G47550, AT3G47650, AT3G47670, AT3G47800, AT3G47830, AT3G47890, AT3G47910, AT3G48070, AT3G48080, AT3G48115, AT3G48140, AT3G48180, AT3G48200, AT3G48205, AT3G48209, AT3G48220, AT3G48237, AT3G48240, AT3G48400, AT3G48420,
AT3G48440, AT3G48570, AT3G48600, AT3G48640, AT3G48710, AT3G48830, AT3G48860, AT3G49130, AT3G49140, AT3G49190, AT3G49200, AT3G49320, AT3G49330, AT3G49350, AT3G49370, AT3G49400, AT3G49410, AT3G49540, AT3G49610, AT3G49820, AT3G49830, AT3G50010, AT3G50020, AT3G50160, AT3G50180,
AT3G50190, AT3G50210, AT3G50270, AT3G50337, AT3G50390, AT3G50420, AT3G50430, AT3G50550, AT3G50620, AT3G50640, AT3G50651, AT3G50665, AT3G50695, AT3G50710, AT3G50751, AT3G50764, AT3G50790, AT3G50800, AT3G50810, AT3G50840, AT3G50845, AT3G50860, AT3G50900, AT3G50990, AT3G51057,
AT3G51075, AT3G51180, AT3G51210, AT3G51220, AT3G51265, AT3G51280, AT3G51330, AT3G51340, AT3G51350, AT3G51360, AT3G51370, AT3G51440, AT3G51450, AT3G51530, AT3G51540, AT3G51632, AT3G51940, AT3G51950, AT3G52040, AT3G52060, AT3G52070, AT3G52105, AT3G52120, AT3G52170, AT3G52285,
AT3G52330, AT3G52480, AT3G52500, AT3G52520, AT3G52580, AT3G52610, AT3G52670, AT3G52700, AT3G52710, AT3G52760, AT3G52830, AT3G52941, AT3G52950, AT3G52980, AT3G53050, AT3G53080, AT3G53170, AT3G53220, AT3G53235, AT3G53270, AT3G53360, AT3G53390, AT3G53430, AT3G53490, AT3G53600,
AT3G53668, AT3G53670, AT3G53770, AT3G53775, AT3G53810, AT3G53820, AT3G53965, AT3G53970, AT3G54000, AT3G54040, AT3G54070, AT3G54100, AT3G54120, AT3G54190, AT3G54200, AT3G54210, AT3G54270, AT3G54400, AT3G54440, AT3G54500, AT3G54520, AT3G54530, AT3G54680, AT3G54740, AT3G54750,
AT3G54760, AT3G54780, AT3G54790, AT3G54800, AT3G54925, AT3G55050, AT3G55080, AT3G55160, AT3G55252, AT3G55410, AT3G55430, AT3G55470, AT3G55550, AT3G55605, AT3G55646, AT3G55672, AT3G55677, AT3G55700, AT3G55710, AT3G55720, AT3G55735, AT3G55780, AT3G55790, AT3G55840, AT3G55910,
AT3G55920, AT3G55960, AT3G56020, AT3G56030, AT3G56050, AT3G56060, AT3G56180, AT3G56230, AT3G56370, AT3G56390, AT3G56410, AT3G56430, AT3G56460, AT3G56470, AT3G56480, AT3G56590, AT3G56610, AT3G56750, AT3G56830, AT3G56840, AT3G57020, AT3G57062, AT3G57250, AT3G57280, AT3G57310,
AT3G57320, AT3G57350, AT3G57360, AT3G57400, AT3G57440, AT3G57450, AT3G57460, AT3G57470, AT3G57480, AT3G57540, AT3G57620, AT3G57630, AT3G57640, AT3G57700, AT3G57730, AT3G57740, AT3G57750, AT3G57760, AT3G57790, AT3G57900, AT3G57910, AT3G57958, AT3G57960, AT3G58060, AT3G58193,
AT3G58196, AT3G58200, AT3G58300, AT3G58310, AT3G58320, AT3G58370, AT3G58380, AT3G58470, AT3G58480, AT3G58520, AT3G58600, AT3G58610, AT3G58720, AT3G58770, AT3G58795, AT3G58930, AT3G58940, AT3G58950, AT3G58960, AT3G59020, AT3G59052, AT3G59080, AT3G59110, AT3G59210, AT3G59240,
AT3G59300, AT3G59310, AT3G59320, AT3G59455, AT3G59470, AT3G59570, AT3G59610, AT3G59660, AT3G59670, AT3G59695, AT3G59730, AT3G59765, AT3G59780, AT3G59800, AT3G59830, AT3G59880, AT3G59923, AT3G60090, AT3G60200, AT3G60270, AT3G60290, AT3G60370, AT3G60380, AT3G60470, AT3G60520,
AT3G60540, AT3G60560, AT3G60580, AT3G60680, AT3G60700, AT3G60730, AT3G60770, AT3G60780, AT3G60790, AT3G60850, AT3G60860, AT3G60961, AT3G61010, AT3G61035, AT3G61160, AT3G61280, AT3G61290, AT3G61300, AT3G61389, AT3G61390, AT3G61410, AT3G61545, AT3G61550, AT3G61560, AT3G61670,
AT3G61680, AT3G61750, AT3G61755, AT3G61763, AT3G61770, AT3G61790, AT3G61800, AT3G61820, AT3G61825, AT3G61840, AT3G61870, AT3G61898, AT3G62080, AT3G62120, AT3G62160, AT3G62190, AT3G62200, AT3G62220, AT3G62280, AT3G62330, AT3G62450, AT3G62510, AT3G62580, AT3G62735, AT3G62780,
AT3G62810, AT3G62840, AT3G62850, AT3G62988, AT3G63050, AT3G63070, AT3G63233, AT3G63270, AT3G63320, AT3G63360, AT3G63380, AT3G63450, AT3G63510, AT4G00005, AT4G00165, AT4G00200, AT4G00238, AT4G00290, AT4G00300, AT4G00350, AT4G00500, AT4G00520, AT4G00700, AT4G00810, AT4G00890,
AT4G00905, AT4G00955, AT4G01040, AT4G01090, AT4G01180, AT4G01245, AT4G01270, AT4G01335, AT4G01380, AT4G01516, AT4G01650, AT4G01700, AT4G01735, AT4G01740, AT4G01780, AT4G01860, AT4G01870, AT4G01883, AT4G01890, AT4G01895, AT4G01910, AT4G01915, AT4G01920, AT4G01925, AT4G01960,
AT4G02090, AT4G02200, AT4G02250, AT4G02320, AT4G02325, AT4G02360, AT4G02370, AT4G02405, AT4G02410, AT4G02450, AT4G02480, AT4G02540, AT4G02550, AT4G02555, AT4G02650, AT4G03020, AT4G03038, AT4G03135, AT4G03230, AT4G03260, AT4G03290, AT4G03295, AT4G03298, AT4G03340, AT4G03370,
AT4G03440, AT4G03443, AT4G03460, AT4G03470, AT4G03480, AT4G03540, AT4G03827, AT4G03945, AT4G03965, AT4G04480, AT4G04745, AT4G04960, AT4G05090, AT4G05160, AT4G05250, AT4G05490, AT4G06639, AT4G07820, AT4G07940, AT4G07965, AT4G08250, AT4G08360, AT4G08380, AT4G08450, AT4G08555,
AT4G08580, AT4G08690, AT4G08691, AT4G08780, AT4G08850, AT4G08960, AT4G08990, AT4G09090, AT4G09110, AT4G09120, AT4G09130, AT4G09170, AT4G09360, AT4G09420, AT4G09430, AT4G09587, AT4G09630, AT4G09690, AT4G09770, AT4G09775, AT4G09780, AT4G09784, AT4G09880, AT4G10050, AT4G10060,
AT4G10170, AT4G10220, AT4G10320, AT4G10400, AT4G10465, AT4G10480, AT4G10500, AT4G10510, AT4G10540, AT4G10550, AT4G10603, AT4G10613, AT4G10720, AT4G10730, AT4G10860, AT4G10930, AT4G10950, AT4G11000, AT4G11170, AT4G11216, AT4G11270, AT4G11300, AT4G11355, AT4G11390, AT4G11393,
AT4G11410, AT4G11440, AT4G11521, AT4G11550, AT4G11610, AT4G11630, AT4G11655, AT4G11680, AT4G11690, AT4G11790, AT4G11845, AT4G11860, AT4G11900, AT4G11930, AT4G11940, AT4G11950, AT4G12010, AT4G12060, AT4G12090, AT4G12115, AT4G12170, AT4G12270, AT4G12280, AT4G12360, AT4G12370,
AT4G12450, AT4G12500, AT4G12600, AT4G12735, AT4G12840, AT4G12850, AT4G12870, AT4G13050, AT4G13110, AT4G13130, AT4G13160, AT4G13180, AT4G13220, AT4G13230, AT4G13330, AT4G13500, AT4G13530, AT4G13540, AT4G13550, AT4G13580, AT4G13615, AT4G13690, AT4G13720, AT4G13760, AT4G13790,
AT4G13955, AT4G13968, AT4G14145, AT4G14165, AT4G14190, AT4G14230, AT4G14280, AT4G14320, AT4G14350, AT4G14370, AT4G14385, AT4G14390, AT4G14450, AT4G14480, AT4G14490, AT4G14500, AT4G14615, AT4G14695, AT4G14746, AT4G14780, AT4G14805, AT4G14810, AT4G14815, AT4G14819, AT4G14905,
AT4G15053, AT4G15070, AT4G15075, AT4G15150, AT4G15270, AT4G15520, AT4G15545, AT4G15563, AT4G15610, AT4G15670, AT4G15740, AT4G15750, AT4G15790, AT4G15885, AT4G15890, AT4G15975, AT4G16024, AT4G16045, AT4G16050, AT4G16080, AT4G16090, AT4G16141, AT4G16162, AT4G16180, AT4G16190,
AT4G16195, AT4G16200, AT4G16235, AT4G16260, AT4G16330, AT4G16355, AT4G16400, AT4G16500, AT4G16510, AT4G16530, AT4G16560, AT4G16563, AT4G16580, AT4G16630, AT4G16650, AT4G16710, AT4G16748, AT4G16800, AT4G16840, AT4G16892, AT4G16930, AT4G17020, AT4G17215, AT4G17250, AT4G17260,
AT4G17280, AT4G17590, AT4G17660, AT4G17690, AT4G17700, AT4G17810, AT4G17860, AT4G17910, AT4G17940, AT4G17960, AT4G17998, AT4G18000, AT4G18100, AT4G18150, AT4G18205, AT4G18250, AT4G18255, AT4G18450, AT4G18460, AT4G18465, AT4G18501, AT4G18540, AT4G18580, AT4G18596, AT4G18630,
AT4G18670, AT4G18680, AT4G18810, AT4G18815, AT4G18840, AT4G18900, AT4G18940, AT4G18950, AT4G19006, AT4G19095, AT4G19220, AT4G19370, AT4G19460, AT4G19520, AT4G19645, AT4G19750, AT4G19865, AT4G19900, AT4G19925, AT4G19970, AT4G19985, AT4G20000, AT4G20006, AT4G20100, AT4G20150,
AT4G20160, AT4G20190, AT4G20390, AT4G20430, AT4G20460, AT4G20470, AT4G20770, AT4G20820, AT4G20830, AT4G20840, AT4G20920, AT4G20930, AT4G21140, AT4G21170, AT4G21213, AT4G21240, AT4G21450, AT4G21580, AT4G21700, AT4G21720, AT4G21920, AT4G22030, AT4G22165, AT4G22230, AT4G22280,
AT4G22285, AT4G22305, AT4G22310, AT4G22320, AT4G22420, AT4G22430, AT4G22470, AT4G22520, AT4G22530, AT4G22620, AT4G22640, AT4G22650, AT4G22666, AT4G22753, AT4G22754, AT4G22760, AT4G22785, AT4G22800, AT4G22810, AT4G22840, AT4G22850, AT4G22860, AT4G22870, AT4G22960, AT4G22980,
AT4G23090, AT4G23271, AT4G23330, AT4G23440, AT4G23460, AT4G23470, AT4G23490, AT4G23500, AT4G23510, AT4G23515, AT4G23520, AT4G23610, AT4G23620, AT4G23720, AT4G23740, AT4G23860, AT4G23895, AT4G23900, AT4G23915, AT4G23970, AT4G24026, AT4G24050, AT4G24070, AT4G24090, AT4G24130,
AT4G24160, AT4G24231, AT4G24265, AT4G24290, AT4G24300, AT4G24310, AT4G24320, AT4G24430, AT4G24550, AT4G24565, AT4G24630, AT4G24644, AT4G24710, AT4G24780, AT4G24805, AT4G24810, AT4G24840, AT4G24920, AT4G24970, AT4G25020, AT4G25030, AT4G25070, AT4G25160, AT4G25170, AT4G25315,
AT4G25320, AT4G25330, AT4G25370, AT4G25390, AT4G25435, AT4G25580, AT4G25660, AT4G25670, AT4G25672, AT4G25680, AT4G25707, AT4G25719, AT4G25740, AT4G25800, AT4G25830, AT4G25845, AT4G25890, AT4G25900, AT4G25920, AT4G26005, AT4G26040, AT4G26055, AT4G26120, AT4G26130, AT4G26288,
AT4G26370, AT4G26375, AT4G26380, AT4G26480, AT4G26550, AT4G26770, AT4G26810, AT4G26830, AT4G26880, AT4G26940, AT4G27050, AT4G27120, AT4G27190, AT4G27250, AT4G27270, AT4G27280, AT4G27300, AT4G27480, AT4G27620, AT4G27640, AT4G27654, AT4G27657, AT4G27700, AT4G27740, AT4G27745,
AT4G27810, AT4G27840, AT4G27850, AT4G27852, AT4G28150, AT4G28160, AT4G28162, AT4G28170, AT4G28230, AT4G28290, AT4G28330, AT4G28340, AT4G28350, AT4G28380, AT4G28420, AT4G28440, AT4G28450, AT4G28460, AT4G28650, AT4G28703, AT4G28706, AT4G28740, AT4G28780, AT4G29050, AT4G29090,
AT4G29260, AT4G29440, AT4G29450, AT4G29490, AT4G29530, AT4G29548, AT4G29560, AT4G29570, AT4G29700, AT4G29735, AT4G29770, AT4G29780, AT4G29960, AT4G29990, AT4G30020, AT4G30030, AT4G30040, AT4G30130, AT4G30150, AT4G30170, AT4G30310, AT4G30370, AT4G30380, AT4G30470, AT4G30490,
AT4G30600, AT4G30640, AT4G30650, AT4G30660, AT4G30880, AT4G31000, AT4G31010, AT4G31130, AT4G31136, AT4G31150, AT4G31200, AT4G31210, AT4G31280, AT4G31320, AT4G31360, AT4G31420, AT4G31450, AT4G31460, AT4G31520, AT4G31650, AT4G31760, AT4G31875, AT4G31895, AT4G31930, AT4G31960,
AT4G31985, AT4G32000, AT4G32060, AT4G32100, AT4G32105, AT4G32140, AT4G32360, AT4G32378, AT4G32380, AT4G32390, AT4G32460, AT4G32560, AT4G32630, AT4G32680, AT4G32700, AT4G32765, AT4G32800, AT4G32870, AT4G32924, AT4G32930, AT4G32960, AT4G32970, AT4G33060, AT4G33080, AT4G33100,
AT4G33160, AT4G33280, AT4G33290, AT4G33420, AT4G33540, AT4G33560, AT4G33565, AT4G33590, AT4G33620, AT4G33730, AT4G33760, AT4G33820, AT4G33830, AT4G33910, AT4G33985, AT4G34035, AT4G34090, AT4G34150, AT4G34170, AT4G34180, AT4G34270, AT4G34280, AT4G34300, AT4G34320, AT4G34330,
AT4G34360, AT4G34380, AT4G34412, AT4G34415, AT4G34420, AT4G34450, AT4G34480, AT4G34500, AT4G34550, AT4G34630, AT4G34730, AT4G34780, AT4G34800, AT4G34880, AT4G34960, AT4G35070, AT4G35110, AT4G35120, AT4G35240, AT4G35270, AT4G35360, AT4G35380, AT4G35519, AT4G35540, AT4G35670,
AT4G35710, AT4G35720, AT4G35733, AT4G35910, AT4G35985, AT4G35987, AT4G36010, AT4G36120, AT4G36140, AT4G36150, AT4G36170, AT4G36197, AT4G36210, AT4G36390, AT4G36430, AT4G36470, AT4G36500, AT4G36660, AT4G36700, AT4G36750, AT4G36945, AT4G36960, AT4G37030, AT4G37100, AT4G37180,
AT4G37230, AT4G37250, AT4G37480, AT4G37550, AT4G37700, AT4G37710, AT4G37830, AT4G37900, AT4G37920, AT4G38060, AT4G38140, AT4G38340, AT4G38350, AT4G38370, AT4G38405, AT4G38410, AT4G38480, AT4G38520, AT4G38540, AT4G38545, AT4G38550, AT4G38552, AT4G38560, AT4G38690, AT4G38780,
AT4G38781, AT4G38790, AT4G38820, AT4G38890, AT4G38900, AT4G38932, AT4G38940, AT4G39050, AT4G39230, AT4G39235, AT4G39270, AT4G39280, AT4G39560, AT4G39570, AT4G39580, AT4G39630, AT4G39670, AT4G39750, AT4G39753, AT4G39795, AT4G39820, AT4G39830, AT4G39838, AT4G39900, AT4G39952,
AT4G40000, AT4G40011, AT4G40020, AT4G40030, AT4G40065, AT4G40070, AT5G01110, AT5G01130, AT5G01150, AT5G01250, AT5G01260, AT5G01350, AT5G01390, AT5G01430, AT5G01440, AT5G01570, AT5G01610, AT5G01670, AT5G01710, AT5G01712, AT5G01732, AT5G01750, AT5G01860, AT5G01890, AT5G01950,
AT5G01960, AT5G01970, AT5G01980, AT5G02021, AT5G02050, AT5G02060, AT5G02240, AT5G02330, AT5G02360, AT5G02370, AT5G02420, AT5G02520, AT5G02530, AT5G02550, AT5G02615, AT5G02670, AT5G02680, AT5G02815, AT5G02850, AT5G02890, AT5G02920, AT5G03010, AT5G03020, AT5G03030, AT5G03140,
AT5G03320, AT5G03360, AT5G03370, AT5G03380, AT5G03390, AT5G03430, AT5G03445, AT5G03490, AT5G03495, AT5G03660, AT5G03700, AT5G03905, AT5G04000, AT5G04020, AT5G04045, AT5G04310, AT5G04320, AT5G04730, AT5G04750, AT5G04760, AT5G04780, AT5G04860, AT5G05010, AT5G05040, AT5G05050,
AT5G05060, AT5G05090, AT5G05113, AT5G05120, AT5G05140, AT5G05190, AT5G05230, AT5G05300, AT5G05310, AT5G05330, AT5G05365, AT5G05400, AT5G05430, AT5G05640, AT5G05710, AT5G05720, AT5G05820, AT5G05965, AT5G05990, AT5G06060, AT5G06120, AT5G06125, AT5G06190, AT5G06330, AT5G06360,
AT5G06370, AT5G06380, AT5G06450, AT5G06480, AT5G06490, AT5G06540, AT5G06560, AT5G06580, AT5G06590, AT5G06660, AT5G06740, AT5G06940, AT5G06990, AT5G07040, AT5G07080, AT5G07135, AT5G07150, AT5G07225, AT5G07230, AT5G07315, AT5G07330, AT5G07360, AT5G07380, AT5G07400, AT5G07571,
AT5G07600, AT5G07610, AT5G07620, AT5G07650, AT5G07740, AT5G07760, AT5G07770, AT5G07820, AT5G07910, AT5G07940, AT5G07950, AT5G07980, AT5G08305, AT5G08310, AT5G08350, AT5G08430, AT5G08450, AT5G08460, AT5G08480, AT5G08520, AT5G08650, AT5G08660, AT5G08690, AT5G09300, AT5G09345,
AT5G09630, AT5G09710, AT5G09711, AT5G09720, AT5G09850, AT5G09876, AT5G10040, AT5G10130, AT5G10150, AT5G10310, AT5G10320, AT5G10400, AT5G10410, AT5G10455, AT5G10460, AT5G10504, AT5G10530, AT5G10540, AT5G10560, AT5G10570, AT5G10605, AT5G10660, AT5G10690, AT5G10695, AT5G10740,
AT5G10745, AT5G10750, AT5G10820, AT5G10830, AT5G10880, AT5G10890, AT5G11000, AT5G11027, AT5G11070, AT5G11080, AT5G11090, AT5G11130, AT5G11140, AT5G11220, AT5G11225, AT5G11250, AT5G11290, AT5G11325, AT5G11360, AT5G11370, AT5G11500, AT5G11620, AT5G11730, AT5G11830, AT5G11850,
AT5G11880, AT5G11910, AT5G11940, AT5G11970, AT5G12060, AT5G12110, AT5G12120, AT5G12220, AT5G12300, AT5G12340, AT5G12400, AT5G12420, AT5G12450, AT5G12920, AT5G12930, AT5G12940, AT5G13030, AT5G13070, AT5G13210, AT5G13250, AT5G13360, AT5G13400, AT5G13440, AT5G13470, AT5G13500,
AT5G13590, AT5G13600, AT5G13720, AT5G13880, AT5G13890, AT5G13900, AT5G13940, AT5G13950, AT5G13970, AT5G13980, AT5G14020, AT5G14030, AT5G14050, AT5G14080, AT5G14105, AT5G14160, AT5G14210, AT5G14230, AT5G14260, AT5G14370, AT5G14410, AT5G14430, AT5G14460, AT5G14470, AT5G14495,
AT5G14510, AT5G14530, AT5G14690, AT5G14700, AT5G14710, AT5G14720, AT5G14730, AT5G14790, AT5G14850, AT5G14860, AT5G14980, AT5G14990, AT5G14995, AT5G15000, AT5G15030, AT5G15120, AT5G15260, AT5G15265, AT5G15550, AT5G15560, AT5G15660, AT5G15815, AT5G15820, AT5G15845, AT5G15870,
AT5G15880, AT5G15980, AT5G16010, AT5G16030, AT5G16070, AT5G16110, AT5G16140, AT5G16170, AT5G16210, AT5G16230, AT5G16375, AT5G16470, AT5G16700, AT5G16800, AT5G16810, AT5G16870, AT5G16880, AT5G16940, AT5G16980, AT5G17000, AT5G17100, AT5G17110, AT5G17165, AT5G17262, AT5G17680,
AT5G17820, AT5G17910, AT5G17970, AT5G18150, AT5G18160, AT5G18180, AT5G18210, AT5G18230, AT5G18245, AT5G18360, AT5G18370, AT5G18420, AT5G18500, AT5G18590, AT5G18630, AT5G18661, AT5G18780, AT5G18920, AT5G19151, AT5G19170, AT5G19172, AT5G19221, AT5G19230, AT5G19290, AT5G19300,
AT5G19350, AT5G19370, AT5G19390, AT5G19680, AT5G19700, AT5G19750, AT5G19850, AT5G19920, AT5G19930, AT5G19940, AT5G19970, AT5G20030, AT5G20045, AT5G20050, AT5G20060, AT5G20090, AT5G20160, AT5G20181, AT5G20200, AT5G20390, AT5G20550, AT5G20660, AT5G20860, AT5G20890, AT5G20940,
AT5G20950, AT5G21030, AT5G21070, AT5G21090, AT5G21110, AT5G21970, AT5G22070, AT5G22180, AT5G22270, AT5G22320, AT5G22450, AT5G22460, AT5G22540, AT5G22545, AT5G22555, AT5G22560, AT5G22660, AT5G22680, AT5G22690, AT5G22780, AT5G22788, AT5G22840, AT5G22890, AT5G22920, AT5G23027,
AT5G23340, AT5G23405, AT5G23490, AT5G23510, AT5G23520, AT5G23710, AT5G23900, AT5G23903, AT5G23989, AT5G24040, AT5G24070, AT5G24080, AT5G24100, AT5G24220, AT5G24240, AT5G24250, AT5G24316, AT5G24390, AT5G24430, AT5G24610, AT5G24640, AT5G24650, AT5G24690, AT5G24870, AT5G24879,
AT5G24880, AT5G24940, AT5G24970, AT5G24990, AT5G25010, AT5G25030, AT5G25040, AT5G25050, AT5G25080, AT5G25170, AT5G25260, AT5G25415, AT5G25422, AT5G25440, AT5G25450, AT5G25470, AT5G25530, AT5G25585, AT5G25590, AT5G25625, AT5G25630, AT5G25640, AT5G25770, AT5G25820, AT5G25860,
AT5G25920, AT5G25930, AT5G25970, AT5G26010, AT5G26050, AT5G26180, AT5G26220, AT5G26290, AT5G26300, AT5G26320, AT5G26673, AT5G26730, AT5G26760, AT5G26830, AT5G27010, AT5G27020, AT5G27238, AT5G27490, AT5G27495, AT5G27510, AT5G27760, AT5G27930, AT5G27950, AT5G27970, AT5G28000,
AT5G28040, AT5G28210, AT5G28295, AT5G28310, AT5G28320, AT5G28610, AT5G28630, AT5G28660, AT5G28823, AT5G28931, AT5G29054, AT5G32440, AT5G32450, AT5G33330, AT5G34829, AT5G35100, AT5G35200, AT5G35380, AT5G35526, AT5G35560, AT5G35735, AT5G35740, AT5G35930, AT5G35970, AT5G36920,
AT5G36925, AT5G36930, AT5G36980, AT5G37010, AT5G37040, AT5G37210, AT5G37230, AT5G37450, AT5G37474, AT5G37480, AT5G37485, AT5G37490, AT5G37860, AT5G37980, AT5G38020, AT5G38210, AT5G38212, AT5G38250, AT5G38270, AT5G38310, AT5G38340, AT5G38440, AT5G38600, AT5G38610, AT5G38810,
AT5G38820, AT5G38850, AT5G38890, AT5G38900, AT5G38905, AT5G38910, AT5G38950, AT5G38960, AT5G38990, AT5G39020, AT5G39090, AT5G39250, AT5G39365, AT5G39370, AT5G39390, AT5G39450, AT5G39490, AT5G39580, AT5G39581, AT5G39630, AT5G39770, AT5G39850, AT5G39990, AT5G40080, AT5G40090,
AT5G40100, AT5G40275, AT5G40320, AT5G40348, AT5G40382, AT5G40510, AT5G40540, AT5G40590, AT5G40595, AT5G40620, AT5G40680, AT5G40690, AT5G40855, AT5G40860, AT5G40980, AT5G40981, AT5G41071, AT5G41100, AT5G41140, AT5G41170, AT5G41250, AT5G41280, AT5G41290, AT5G41300, AT5G41310,
AT5G41540, AT5G41550, AT5G41660, AT5G41670, AT5G41675, AT5G41680, AT5G41685, AT5G41720, AT5G41740, AT5G41750, AT5G41800, AT5G41850, AT5G41860, AT5G41920, AT5G41992, AT5G42010, AT5G42223, AT5G42325, AT5G42330, AT5G42420, AT5G42430, AT5G42440, AT5G42640, AT5G42700, AT5G42740,
AT5G42765, AT5G42770, AT5G42785, AT5G42830, AT5G42840, AT5G42860, AT5G42880, AT5G42905, AT5G42930, AT5G42950, AT5G43000, AT5G43100, AT5G43175, AT5G43190, AT5G43211, AT5G43230, AT5G43260, AT5G43400, AT5G43401, AT5G43440, AT5G43450, AT5G43455, AT5G43460, AT5G43520, AT5G43570
